barbed-end actin filament capping
Mus musculus, Gene Ontology annotations

The binding of a protein or protein complex to the barbed (or plus) end of an actin filament, thus preventing the addition, exchange or removal of further actin subunits.

Identifier: GO:0051016
Synonyms: barbed-end actin capping activity; barbed-end F-actin capping activity; plus-end actin filament capping activity; plus-end F-actin capping activity
Parent terms: is a actin filament capping
Aspect: biological process
Evidence codes: IBA biological aspect of ancestor; IDA direct assay; IEA electronic annotation; IMP mutant phenotype; ISO sequence orthology; NAS non-traceable author statement

Genes annotated directly (13):
- Add1 (adducin 1): involved in, IBA; ISO
- Add2 (adducin 2): involved in, IBA; IEA; ISO
- Capza1 (capping actin protein of muscle Z-line subunit alpha 1): acts upstream of or within, IDA PMID:17656356 | involved in, IEA; IBA
- Capza1b (capping actin protein of muscle Z-line subunit alpha 1B): involved in, IEA
- Capza2 (capping actin protein of muscle Z-line subunit alpha 2): involved in, IEA; IBA
- Capza3 (capping actin protein of muscle Z-line subunit alpha 3): involved in, IEA; IBA
- Capzb (capping actin protein of muscle Z-line subunit beta): involved in, IEA; IBA | acts upstream of or within, IDA PMID:17656356
- Eps8 (EGFR pathway substrate 8): involved in, IDA PMID:15558031; IDA PMID:20532239; IMP PMID:23314863
- Evl (Ena-vasodilator stimulated phosphoprotein): involved in, NAS PMID:10945997
- Rdx (radixin): involved in, ISO; IEA
- Twf1 (twinfilin actin binding protein 1): involved in, IDA PMID:18837697; IBA; IEA
- Twf2 (twinfilin actin binding protein 2): involved in, IDA PMID:18837697; IBA; IEA
- Vil1 (villin 1): involved in, IBA; IEA; ISO

Genes annotated directly: involved in, IBA (8):
- Add3 (adducin 3)
- Avil (advillin)
- Capg (capping actin protein, gelsolin like)
- Flii (flightless I actin binding protein)
- Gsn (gelsolin)
- Scin (scinderin)
- Svil (supervillin)
- Vill (villin-like)

Shown not to apply (1):
- Dbnl (drebrin-like): acts upstream of or within, IDA PMID:10637315
